# HCC70

Organism: Homo sapiens
Source: Harmonizome dataset Sanger Dependency Map Cancer Cell Line Proteomics
Set type: cell line
Association: gene-cell line associations by differential expression of genes across cell lines
Measurement: protein expression by mass spectrometry

cell line derived from Breast Carcinoma Tumour (Cell Model Passports, SIDM00673)

Higher abundance (94):
- ABCD3 (ATP binding cassette subfamily D member 3)
- ACADM (acyl-CoA dehydrogenase medium chain)
- ADAM15 (ADAM metallopeptidase domain 15)
- AFF2 (ALF transcription elongation factor 2)
- AGTRAP (angiotensin II receptor associated protein)
- AP1B1 (adaptor related protein complex 1 subunit beta 1)
- AP1G1 (adaptor related protein complex 1 subunit gamma 1)
- AP1M2 (adaptor related protein complex 1 subunit mu 2)
- ASB6 (ankyrin repeat and SOCS box containing 6)
- ASS1 (argininosuccinate synthase 1)
- ATP1A1 (ATPase Na+/K+ transporting subunit alpha 1)
- ATP2C1 (ATPase secretory pathway Ca2+ transporting 1)
- AZGP1 (alpha-2-glycoprotein 1, zinc-binding)
- B4GALT5 (beta-1,4-galactosyltransferase 5)
- BCL7C (BAF chromatin remodeling complex subunit BCL7C)
- BTBD8 (BTB domain containing 8)
- CAPN1 (calpain 1)
- CAPNS1 (calpain small subunit 1)
- CD14 (CD14 molecule)
- CD47 (CD47 molecule)
- CDC42EP1 (CDC42 effector protein 1)
- CEPT1 (choline/ethanolamine phosphotransferase 1)
- CHMP7 (charged multivesicular body protein 7)
- CLMN (calmin)
- CLPTM1L (CLPTM1 like)
- CTBS (chitobiase)
- DHCR24 (24-dehydrocholesterol reductase)
- DHCR7 (7-dehydrocholesterol reductase)
- DHRS7 (dehydrogenase/reductase 7)
- DMBT1 (deleted in malignant brain tumors 1)
- DYNLL1 (dynein light chain LC8-type 1)
- EML2 (EMAP like 2)
- EPHX1 (epoxide hydrolase 1)
- ERMP1 (endoplasmic reticulum metallopeptidase 1)
- ESYT2 (extended synaptotagmin 2)
- FASTKD4 (FASTK mitochondrial RNA regulator 4)
- FBXL20 (F-box and leucine rich repeat protein 20)
- FKBP8 (FKBP prolyl isomerase 8)
- FPGT (fucose-1-phosphate guanylyltransferase)
- GDE1 (glycerophosphodiester phosphodiesterase 1)
- GLUL (glutamate-ammonia ligase)
- GNE (glucosamine (UDP-N-acetyl)-2-epimerase/N-acetylmannosamine kinase)
- H6PD (hexose-6-phosphate dehydrogenase/glucose 1-dehydrogenase)
- HINT2 (histidine triad nucleotide binding protein 2)
- HSPG2 (heparan sulfate proteoglycan 2)
- ICMT (isoprenylcysteine carboxyl methyltransferase)
- IDH1 (isocitrate dehydrogenase (NADP(+)) 1)
- KANK1 (KN motif and ankyrin repeat domains 1)
- KBTBD2 (kelch repeat and BTB domain containing 2)
- KIAA2013 (KIAA2013)
- KRT16 (keratin 16)
- KRT6B (keratin 6B)
- LONP2 (lon peptidase 2, peroxisomal)
- LYN (LYN proto-oncogene, Src family tyrosine kinase)
- MAP3K3 (mitogen-activated protein kinase kinase kinase 3)
- MAPK3 (mitogen-activated protein kinase 3)
- MPI (mannose phosphate isomerase)
- MSRB2 (methionine sulfoxide reductase B2)
- MUC1 (mucin 1, cell surface associated)
- MVD (mevalonate diphosphate decarboxylase)
- NCCRP1 (NCCRP1, F-box associated domain containing)
- NENF (neudesin neurotrophic factor)
- NSDHL (NAD(P) dependent 3-beta-hydroxysteroid dehydrogenase NSDHL)
- NYAP1 (neuronal tyrosine phosphorylated phosphoinositide-3-kinase adaptor 1)
- OXCT1 (3-oxoacid CoA-transferase 1)
- PDCD6 (programmed cell death 6)
- PDXDC1 (pyridoxal dependent decarboxylase domain containing 1)
- PDZK1IP1 (PDZK1 interacting protein 1)
- PEF1 (penta-EF-hand domain containing 1)
- PIGO (phosphatidylinositol glycan anchor biosynthesis class O)
- PITRM1 (pitrilysin metallopeptidase 1)
- PROM2 (prominin 2)
- PTGFRN (prostaglandin F2 receptor inhibitor)
- PTPRF (protein tyrosine phosphatase receptor type F)
- RHEB (Ras homolog, mTORC1 binding)
- RNPEP (arginyl aminopeptidase)
- RTN3 (reticulon 3)
- SCP2 (sterol carrier protein 2)
- SDHA (succinate dehydrogenase complex flavoprotein subunit A)
- SERPINA3 (serpin family A member 3)
- SERPINB3 (serpin family B member 3)
- SUMF2 (sulfatase modifying factor 2)
- TAP2 (transporter 2, ATP binding cassette subfamily B member)
- TAPBP (TAP binding protein)
- TECR (trans-2,3-enoyl-CoA reductase)
- TEX2 (testis expressed 2)
- THEM6 (thioesterase superfamily member 6)
- TYMP (thymidine phosphorylase)
- VGF (VGF nerve growth factor inducible)
- YIPF6 (Yip1 domain family member 6)
- ZC3HAV1L (ZC3HAV1 like)
- ZFAND5 (zinc finger AN1-type containing 5)
- ZNF557 (zinc finger protein 557)
- ZNRF2 (zinc and ring finger 2)

Lower abundance (98):
AATF, AMDHD2, ARHGEF7, ARPP19, ATP11C, ATRX, ATXN2, BYSL, CCAR2, CDK12, CDNF, CENPH, CETN2, CHAMP1, COMMD9, CSPG4, CSTF1, CSTF2T, DCTD, DCTN5, DDX19A, DDX41, DNAJB4, DNTTIP2, DUSP12,
EIF1AD, ELAVL1, FCRLA, FRA1D, FRG1, GEMIN5, GNPDA1, GPALPP1, GUF1, HDAC7, HNRNPA1, HNRNPLL, INPPL1, INTS5, ITIH3, KIF2A, LDHB, LTN1, MATR3, MCM3AP, MED20, MEMO1, MFAP1, MIX23, NAT10,
NBEAL1, NCOA5, NCOA6, NDUFAF4, NOC3L, NOP14, NPM1, PAF1, PARVA, PATZ1, PDE6D, POLR2L, POTEJ, PPWD1, PRMT3, PRPSAP2, PTRH2, RASA1, RBFOX2, RBM4, RBM45, RBM6, RNA5SP422, RPS19P3, RRP1,
RRP12, RRP1B, RRP36, RWDD1, RWDD4, SAFB, SCARB1, SDHAF3, SFXN4, SMNDC1, SPOUT1, ST3GAL4, STX8, SUPT3H, TCF25, UTP18, VAMP5, VDAC3, WDR46, WDR76, ZC3H13, ZGPAT, ZNF462

Link: https://cellmodelpassports.sanger.ac.uk/passports/SIDM00673
